# HOXD12 (homeobox D12)

Organism: Homo sapiens
Source: ChEA3 tissue library, lymphatic
Content: genes co-expressed with the factor in samples of this tissue

Co-expressed genes (300):
AL162151.3, RP11-30H9.1, GRAMD4P4, GRAMD4P2, CTA-714B7.4, IGHV3-41, BMPR1AP2, DSCR8, SAMD7, SLC6A21P, LHFPL3, COX7BP1, RBMY1D, TLX2, GPR160, RP11-379K17.9, MINDY4, BMPR1AP1, IGLVIVOR22-1, RP11-393B14.2, RP11-341D18.5, PNMA6A, AP000362.1, RP11-810K23.7, RP11-578O24.2,
PRDM15, AL589743.1, GGT4P, CCDC182, GU182357.5, KRT8P30, IGKV1D-12, NIBAN3, NAPSA, RP11-356M20.1, H2AB1, FEV, GEN1, RP11-366M4.8, TMPRSS6, DSCR4, RP11-379K17.2, RP11-132J14.3, KLHL6, HOMER2P1, RP11-203P23.2, NAPSB, IQCF6, CNTNAP1, AC016577.1,
TSKS, RP11-16F15.4, HNF1B, ERVV-1, RP11-288C17.3, OR4Q1P, INPP5J, MSGN1, IGHD2-2, DRC9, ICAM5, MAGEA9, CARMIL3, RP11-140K17.2, PITX1, RP11-471N19.1, KB-1073A2.1, SLC2A5, CXADRP3, CTD-2593A12.2, AP002414.1, RP1-139G21.4, RIMS3, RP11-288C17.1, PHF21B,
RP13-177J6.3, AP1B1P2, AICDA, FTLP18, DQX1, RP11-244H18.4, MGAT3, IL4R, C2orf69P1, CCR10, IGLJ1, OR6S1, RAB28P1, RP11-1134I14.2, RNF183, SPIB, LL22NC03-48A11.14, AC006130.4, CAD, RP11-20D14.4, RTL4, AC006987.4, MAGEB1, PKN3, RP11-325K19.2,
POLD1, CTD-3020H12.3, AC006987.6, SEPTIN14P1, SEPTIN7P4, RFTN1, CTD-2318O12.1, DUSP15, RP11-44F21.4, RP11-684B20.1, SLC25A19, PRSS3P4, TNP2, RP11-528A10.1, DGKG, MTCO2P29, ISL2, AC005255.6, RP11-249C24.12, DMD, ERVV-2, AC004006.2, ADCY3, IRF4, HIGD1AP9,
ELL3, KCNC3, RECQL5, CTPS2, AC090945.1, RP1-199H16.6, GALNT14, DPRXP7, HMCN2, OFD1P10Y, HSFY3P, POTEM, FEM1AP1, UGT2B29P, MT1H, RAB29, CTD-2218K11.3, RP11-399L7.3, RP11-1137G4.5, AC069257.6, AC016700.4, FANCA, DHRS9, RP11-576N17.6, RP11-551L14.7,
DUSP13B, SLC16A4, FBXO41, PSKH2, EVPL, RP11-1212A22.7, RP1-200G19.1, RP11-726G23.10, CTB-55P19.1, MGAT2P2, MGAT2P1, CDCA4P2, RP11-184C23.4, RP5-831C21.1, FDPSP6, RUMY4, PPY2P, POU2AF1, PPP4R4, FXYD6P3, COX6CP2, ANKRD33B, ASPNAT, MBD3L4, CT47A1,
MAGEA9B, SPRR2C, HIVEP3, RP1-321E8.4, RBMY2JP, CT45A9, GRHPR, MYO7A, EMILIN2, AC068538.2, FANCD2, PIGPP3, GHC-602D8.2, C21orf58, RRP9, KCNK1, NDUFS5P6, RP5-1106H14.1, KRT8P32, RELL2, OSBPL9P5, KRTAP24-1, CTAGE16P, FEM1AP4, CD72,
PABIR2, TUBB3P2, ANKLE1, SLC38A5, HLA-DRB9, RP11-1137G4.4, RP11-609L3.1, CCNE1, SNRPGP6, BATF, NXT2, FABP5P5, RARRES2P2, KRTAP21-3, GOT2P5, DUSP5P1, CT45A8, RP11-533K9.3, AC024937.6, RP11-132M7.2, RP11-756P10.1, RP11-12P19.2, ENDOV, CST11, DEFB114,
IGLJ4, LCE1E, CLECL1, IFNA16, RP11-548K12.2, TBL1YP1, MAGEB6B, TNFRSF13B, AC093166.1, VN1R9P, AC006548.26, SOD1P2, IGHD3-9, RP3-432I18.1, AC009969.1, AC090954.5, OR8K5, NAA50, RP11-552J9.6, PFAS, RP11-79C23.1, SS18L2P1, RP11-281H11.2, VN1R53P, WDR4,
OR6C1, RP11-62C3.10, GOLGA8A, TAS2R2, AC009237.5, RUVBL1, RP11-366M4.12, MTCL1P1, RP1-321E8.5, MIR9-1HG, GNG8, RUMY1, PPP4R3C, FLT1P1, RP11-554D14.5, CDRT15P2, CTB-52I2.3, DNAJC5B, OR4C50P, RP11-468N14.1, RP11-359B20.5, RP11-478L17.1, RP11-169I9.2, HMX3, OR4F14P,
AC011225.1, LAS1L, AC037482.2, IGHVIII-47-1, CT45A2, CTAG2, IGHD2-15, RP11-815J4.5, RP11-572P18.2, DEFB134, DUX4L9, PIF1, RP11-468H14.1, MACROD2, CST9LP2, CA10, LRPPRC, TUBB8P5, RP11-141C7.3, KREMEN2, MRPS33P4, PAQR4, OR7E121P, AC092628.3, RP1-151B14.9
